Organism: Mus musculus
Source: Alliance of Genome Resources curated wild-type expression
Aspect: anatomical structure

Genes expressed here (6):
- Cdh4 (cadherin 4): (TS20, immunohistochemistry) PMID:8612964
- Add2 (adducin 2): (TS23, RNA in situ) PMID:21267068
- Lmcd1 (LIM and cysteine-rich domains 1): (TS20, RNA in situ) PMID:14516664
- Atp6v1b1 (ATPase, H+ transporting, lysosomal V1 subunit B1): (TS23, RNA in situ) PMID:21267068
- Lypd1 (Ly6/Plaur domain containing 1): (TS23, RNA in situ) PMID:21267068
- Efnb1 (ephrin B1): (TS23, RNA in situ) PMID:21267068

Structure: medulla oblongata sulcus limitans
Identifier: EMAPA:17561
Parent terms: part of medulla oblongata lateral wall
